Organism: Homo sapiens
Source: Probes & Drugs

Targets (5):
- EGFR (epidermal growth factor receptor): biochemical pActivity 4.3
- FGFR1 (fibroblast growth factor receptor 1): inhibitor; biochemical pActivity 7.22
- FGFR2 (fibroblast growth factor receptor 2): biochemical pActivity 7.22
- FGFR3 (fibroblast growth factor receptor 3): biochemical pActivity 7.22
- FGFR4 (fibroblast growth factor receptor 4): biochemical pActivity 7.22

Compound: PFE-PKIS 3
